Organism: Homo sapiens
Source: Enrichr library Rummagene signatures
Set type: gene sets mined from supplementary tables of open-access papers
Resource: https://rummagene.com/

Labelled down (21):
- ACTA2 (actin alpha 2, smooth muscle)
- CNN1 (calponin 1)
- JUND (JunD proto-oncogene, AP-1 transcription factor subunit)
- DSTN (destrin, actin depolymerizing factor)
- CASP7 (caspase 7)
- CAMK2G (calcium/calmodulin dependent protein kinase II gamma)
- TPM2 (tropomyosin 2)
- CCND2 (cyclin D2)
- GADD45B (growth arrest and DNA damage inducible beta)
- BTG2 (BTG anti-proliferation factor 2)
- CSRP1 (cysteine and glycine rich protein 1)
- FILIP1L (filamin A interacting protein 1 like)
- BMPR1A (bone morphogenetic protein receptor type 1A)
- FOSB (FosB proto-oncogene, AP-1 transcription factor subunit)
- CCN2 (cellular communication network factor 2)
- ACTG2 (actin gamma 2, smooth muscle)
- CCN1 (cellular communication network factor 1)
- FUCA1 (alpha-L-fucosidase 1)
- FLNC (filamin C)
- DIO2 (iodothyronine deiodinase 2)
- DPT (dermatopontin)

Set: PMC3212952-1755-8794-4-56.nxml--Down-regulated
Study: PMC3212952
